# LATREPIRDINE

Organism: Homo sapiens
Source: DGIdb

Targets (8):
- ACHE (acetylcholinesterase (Yt blood group)): TdgClinicalTrial
- GRIN1 (glutamate ionotropic receptor NMDA type subunit 1): TdgClinicalTrial
- GRIN2A (glutamate ionotropic receptor NMDA type subunit 2A): TdgClinicalTrial
- GRIN2B (glutamate ionotropic receptor NMDA type subunit 2B): TdgClinicalTrial
- GRIN2C (glutamate ionotropic receptor NMDA type subunit 2C): TdgClinicalTrial
- GRIN2D (glutamate ionotropic receptor NMDA type subunit 2D): TdgClinicalTrial
- GRIN3A (glutamate ionotropic receptor NMDA type subunit 3A): TdgClinicalTrial
- GRIN3B (glutamate ionotropic receptor NMDA type subunit 3B): TdgClinicalTrial
